GO term: vacuolar transport
Species: Rattus norvegicus
Database: Gene Ontology annotations
Description: The directed movement of substances into, out of or within a vacuole.
Identifier: GO:0007034
Parent terms: is a intracellular transport
Child terms with annotated genes: protein targeting to vacuole (40); Golgi to vacuole transport (24); endocytosed protein transport to vacuole (1); lysosomal transport (130); late endosome to vacuole transport (18)
Aspect: biological process
Evidence codes: IBA biological aspect of ancestor; IEA electronic annotation; ISO sequence orthology

Genes annotated directly (1):
- Vps4b (vacuolar protein sorting 4 homolog B): acts upstream of or within, ISO

Genes annotated directly: involved in, IEA (13):
Chmp1a, Chmp1b, Chmp1b2, Chmp2b, Chmp3, Chmp4b, Chmp4bl1, Chmp4c, Chmp5, Chmp6, Chmp7, Ndfip1, Ndfip2

Genes annotated directly: involved in, IBA (4):
Atp6v0d2 Ccz1 Vipas39 Vps51

Further genes annotated to more specific terms (148):
- Vps25 (vacuolar protein sorting 25 homolog)
- Ankfy1 (ankyrin repeat and FYVE domain containing 1)
- Grn (granulin precursor)
- Vps37d (VPS37D subunit of ESCRT-I)
- Npc2 (NPC intracellular cholesterol transporter 2)
- Ap3s2 (adaptor related protein complex 3 subunit sigma 2)
- Ap3d1 (adaptor related protein complex 3 subunit delta 1)
- Vti1a (vesicle transport through interaction with t-SNAREs 1A)
- Hgsnat (heparan-alpha-glucosaminide N-acetyltransferase)
- Sptbn5 (spectrin, beta, non-erythrocytic 5)
- Becn2 (beclin 2)
- Plekhf2 (pleckstrin homology and FYVE domain containing 2)
- Vcp (valosin-containing protein)
- Mon1b (MON1 vesicular trafficking associated B)
- Ehd3 (EH-domain containing 3)
- Vta1 (vesicle trafficking 1)
- Mfsd1 (major facilitator superfamily domain containing 1)
- Vps52 (VPS52 subunit of GARP complex)
- Rufy4 (RUN and FYVE domain containing 4)
- Lyset (lysosomal enzyme trafficking factor)
- Vps41 (VPS41 subunit of HOPS complex)
- M6pr (mannose-6-phosphate receptor, cation dependent)
- Igf2r (insulin-like growth factor 2 receptor)
- Pcsk9 (proprotein convertase subtilisin/kexin type 9)
- Dennd3 (DENN domain containing 3)
- Aldh7a1 (aldehyde dehydrogenase 7 family, member A1)
- Nedd4 (NEDD4 E3 ubiquitin protein ligase)
- Ubxn6 (UBX domain protein 6)
- Snx27 (sorting nexin 27)
- Snx32 (sorting nexin 32)
- Lrp1 (LDL receptor related protein 1)
- ENSRNOG00000062839
- Osbpl1a (oxysterol binding protein-like 1A)
- Mtm1 (myotubularin 1)
- Vps37b (VPS37B subunit of ESCRT-I)
- Gramd1b (GRAM domain containing 1B)
- Hgs (hepatocyte growth factor-regulated tyrosine kinase substrate)
- Prkn (parkin RBR E3 ubiquitin protein ligase)
- Sqstm1 (sequestosome 1)
- Rilp (Rab interacting lysosomal protein)
- Vps53 (VPS53 subunit of GARP complex)
- Ap3s1 (adaptor related protein complex 3 subunit sigma 1)
- AABR07028902.1
- Scarb2 (scavenger receptor class B, member 2)
- Zfyve16 (zinc finger FYVE-type containing 16)
- Stx8 (syntaxin 8)
- Trak1 (trafficking kinesin protein 1)
- Kif13a (kinesin family member 13A)
- Clu (clusterin)
- Hspa1b (heat shock protein family A (Hsp70) member 1B)
- Mvb12a (multivesicular body subunit 12A)
- Ap1g1 (adaptor related protein complex 1 subunit gamma 1)
- Rab7b (Rab7b, member RAS oncogene family)
- Cln3 (CLN3 lysosomal/endosomal transmembrane protein, battenin)
- Wdr72 (WD repeat domain 72)
- Vps37c (VPS37C subunit of ESCRT-I)
- Epg5 (ectopic P-granules 5 autophagy tethering factor)
- Lhcgr (luteinizing hormone/choriogonadotropin receptor)
- Snf8 (SNF8 subunit of ESCRT-II)
- Stbd1 (starch binding domain 1)
- Stx7 (syntaxin 7)
- Vps35 (VPS35 retromer complex component)
- Npc1 (NPC intracellular cholesterol transporter 1)
- Stam (signal transducing adaptor molecule)
- Becn1 (beclin 1)
- Tsg101 (tumor susceptibility 101)
- C9orf72 (C9orf72, member of C9orf72-SMCR8 complex)
- Vps16 (VPS16 core subunit of CORVET and HOPS complexes)
- Rhob (ras homolog family member B)
- Vps36 (vacuolar protein sorting 36 homolog)
- Arl8b (ARF like GTPase 8B)
- Vamp7 (vesicle-associated membrane protein 7)
- Atp13a2 (ATPase cation transporting 13A2)
- Ndp (norrin cystine knot growth factor NDP)
- Gnptab (N-acetylglucosamine-1-phosphate transferase subunits alpha and beta)
- Plekhm1 (pleckstrin homology and RUN domain containing M1)
- Atg14 (autophagy related 14)
- Rab12 (RAB12, member RAS oncogene family)
- Slc30a3 (solute carrier family 30 member 3)
- Gak (cyclin G associated kinase)
- Slc17a9 (solute carrier family 17 member 9)
- Mon1a (MON1 vesicular trafficking associated A)
- Snx16 (sorting nexin 16)
- Gprasp1 (G protein-coupled receptor associated sorting protein 1)
- Hspa1a (heat shock protein family A (Hsp70) member 1A)
- Sort1 (sortilin 1)
- Hook2 (hook microtubule-tethering protein 2)
- Tpcn2 (two pore segment channel 2)
- Laptm5 (lysosomal protein transmembrane 5)
- Hook3 (hook microtubule-tethering protein 3)
- Slc45a1 (solute carrier family 45, member 1)
- Lyst (lysosomal trafficking regulator)
- Psap (prosaposin)
- Hook1 (hook microtubule-tethering protein 1)
- Trak2 (trafficking kinesin protein 2)
- Ap3m1 (adaptor related protein complex 3 subunit mu 1)
- Arl8a (ARF like GTPase 8A)
- Ptpn23 (protein tyrosine phosphatase, non-receptor type 23)
- Ap3m2 (adaptor related protein complex 3 subunit mu 2)
- Fhip1b (FHF complex subunit HOOK interacting protein 1B)
- Snapin (SNAP-associated protein)
- Vti1b (vesicle transport through interaction with t-SNAREs 1B)
- Tmem106b (transmembrane protein 106B)
- Vps18 (VPS18 core subunit of CORVET and HOPS complexes)
- Lamp1 (lysosome associated membrane protein 1)
- Ncoa4 (nuclear receptor coactivator 4)
- Ube2m (ubiquitin-conjugating enzyme E2M)
- Dtx3l (deltex E3 ubiquitin ligase 3L)
- Lamp2 (lysosome associated membrane protein 2)
- Bin1 (bridging integrator 1)
- Ccdc91 (coiled-coil domain containing 91)
- Dctn1 (dynactin subunit 1)
- Pink1 (PTEN induced kinase 1)
- Vps11 (VPS11 core subunit of CORVET and HOPS complexes)
- Als2 (alsin Rho guanine nucleotide exchange factor ALS2)
- Slc30a2 (solute carrier family 30 member 2)
- Vps28 (VPS28 subunit of ESCRT-I)
- Chmp2a (charged multivesicular body protein 2A)
- Sorl1 (sortilin related receptor 1)
- Lipa (lipase A, lysosomal acid type)
- Vps4a (vacuolar protein sorting 4 homolog A)
- Hspa8 (heat shock protein family A (Hsp70) member 8)
- Gga3 (golgi associated, gamma adaptin ear containing, ARF binding protein 3)
- Aktip (AKT interacting protein)
- Ap2m1 (adaptor related protein complex 2 subunit mu 1)
- Vps8 (VPS8 subunit of CORVET complex)
- Rbsn (rabenosyn, RAB effector)
- Vps39 (VPS39 subunit of HOPS complex)
- Plekhf1 (pleckstrin homology and FYVE domain containing 1)
- Gcc2 (GRIP and coiled-coil domain containing 2)
- Tgfbrap1 (transforming growth factor, beta receptor associated protein 1)
- Rab34 (RAB34, member RAS oncogene family)
- Irgm (immunity-related GTPase M)
- Smurf1 (SMAD specific E3 ubiquitin protein ligase 1)
- Mgrn1 (mahogunin ring finger 1)
- Pik3r4 (phosphoinositide-3-kinase, regulatory subunit 4)
- Cdx2 (caudal type homeo box 2)
- Vps54 (VPS54 subunit of GARP complex)
- Scyl2 (SCY1 like pseudokinase 2)
- Ap3b1 (adaptor related protein complex 3 subunit beta 1)
- Ap1m1 (adaptor related protein complex 1 subunit mu 1)
- Ap4m1 (adaptor related protein complex 4 subunit mu 1)
- Nbr1 (NBR1, autophagy cargo receptor)
- Washc1 (WASH complex subunit 1)
- Vps33a (VPS33A core subunit of CORVET and HOPS complexes)
- Rab7a (RAB7A, member RAS oncogene family)
- Slc30a4 (solute carrier family 30 member 4)
- Ap1m2 (adaptor related protein complex 1 subunit mu 2)
